GOMF_NADP_BINDING
Mus musculus, MSigDB 2026.2.Mm, GO molecular function

NADP binding

Exact source: GO:0050661

Members (59):
Akr1b10 Akr1b8 Akr1c21 Aspdh Cat Cbr3 Cbr4 Crym Cryz Cybb Decr1 Dhcr7 Dhfr Dpyd Duox1 Dus2 Fmo1 Fmo2 Fmo3 Fmo4 Fmo5 Fmo6 Fmo9 G6pd2 G6pdx
Gapdh Gapdhrt Gapdhrt2 Gapdhs Glyr1 Gm4846 Gm4847 Gmds Grhpr Gsr H6pd Hibadh Hmgcr Hsd11b1 Hsd17b1 Idh1 Kcnab1 Kdsr Lbr Me1 Me3 Miox Mthfr Mtrr Ndor1
Nnt Nos1 Nos2 Nos3 Pgd Por Qdpr Srd5a1 Tm7sf2
